Organism: Homo sapiens
Source: ChEA3 tissue library, upper GI
Content: genes co-expressed with the factor in samples of this tissue

Co-expressed genes (300):
RPS23P7, RP1-278E11.3, AC093716.1, GCNT7, ZNF597, RP4-612B15.2, RPL10AP1, GATD3, ART5, HGSNAT, RP11-402J6.3, SIX2, NAPSA, RP11-417J1.3, CCDC85A, H2BC15, TMEM52, LAG3, COLQ, HMGN2P15, RP11-796G6.1, HSPD1P1, A1CF, UBE2V1P2, OVOS2P,
ANAPC10P1, S100A1, ACSS3, FAT4, RPS4XP9, CTD-2587H24.1, RPL12P36, SIGLECL1, NBPF17P, ATP5PBP1, LY6G6C, RP11-259P15.1, ATP6V0E1P1, ETV3, RPL22P19, RPL7P36, GNPDA1, RP11-1109M24.14, PMS2P7, TBKBP1, CTB-159G17.3, RPL11P5, ZXDB, FBXW8, CCDC91,
GOLGA8N, IFT70B, MAP2K6, ZFP37, ZNF416, EYA4, MED9, ZNF407, PRSS37, EFL1, RP11-299J3.6, ABRAXAS2, ZNF212, SLC28A2, RP11-179H18.5, SLC47A1, PHTF1, SMIM11, NSUN7, COL6A4P2, ZNF221, FAM156A, EXOC8, ATG16L1, LEP,
DCAF16, CTC-329H14.1, PPP1R7, SMLR1, NACAP7, SHOC1, CH507-9B2.3, KMT2B, CNTNAP5, USP9X, WAPL, RPL15P18, DDX53, AC108925.1, NUP210L, CDC7, SERBP1P1, RPL36AP33, VPS26A, OSBPL11, TTC3P1, ZNF324, TRAM1L1, ENTPD5, RPL35A,
RSL24D1P6, GEMIN8P3, RPS24P8, RP1-66C13.4, RP11-179D22.1, RP11-498D10.8, SNRPCP17, HNRNPH1, RBM22P4, GSTA11P, DDX17, AC002075.4, SULT1C5P, RP11-360D2.2, NUP50, ARPC4-TTLL3, RP11-768G7.1, PACS2, NFKBIB, EIF4B, STAT2, ZMYM1, SCAND3P1, CASQ2, AC005042.2,
RP4-800M22.4, ZNF772, AC026150.6, SEPHS1, C1GALT1P1, UBAP1, SIX1, GRAMD4P7, TRMT10B, ZNF287, TMEM86A, OR7E66P, UBBP4, NCOA2, H4C1, RANBP6, MSTO1, ZNF653, DUSP8P5, KB-1562D12.2, COA5, RP11-692C23.1, FTH1P20, EIF3LP2, PHB1P20,
MED28P8, AC098592.7, ZNF586, RP11-651K21.1, RP11-12K11.1, FRG1BP, LTO1P1, EIF4BP7, STAG3L2, EQTN, RP11-23E10.4, ZNF780A, RPSAP39, AC055733.1, RDM1, DICER1, DCAKD, PIAS1, NSMCE2, TAF2, ARHGAP24, DOK5, YWHAQP7, OR56A5, PEX39,
KBTBD2, LNP1, NCAPGP2, MON2, QSER1, RP11-863K10.4, PIWIL1, GPS2P2, ARID2, POLE2, ZNF658, DNAJC19P7, RP11-255H23.2, SPRTN, CTNND1, SLC7A13, COL14A1, ACIN1, ZNF436, MINPP1, AC092798.2, CUL4B, TMEM185B, SNX18, RP11-313P13.4,
VN1R1, PEX7, POLR2B, SMCHD1, TMEM42, BTN2A1, KCNK17, RIMBP3C, STAG1, AC008280.1, RALGAPA1, PPP1R14BP3, LRRC28, AC069542.1, GEN1, RP11-113C12.2, GVQW1, CTD-2528L19.3, RNASEH2A, WBP2, TAS2R31, CHD2, ZNF737, CIMAP1C, TAFA5,
SLC25A17, PPIAP11, RP11-12A2.1, BMPR2, SLC2A8, LRBA, NUAK2, RPL7P31, DHX37, RP11-644F5.17, RP1-89D4.1, KIAA0232, AXIN2, RPSAP37, CTB-78O21.1, WDR12, RP11-18B3.2, MTAP, CDC42BPA, RBL1, MIER3, TOM1L2, FPGT, CNGA1, DYRK1B,
TNKS, HMGN1P18, HYAL3, PMS1, NUDT18, TRANK1, ZFP69, RNF212, UHRF1, GPRIN3, GAB1, BRME1, AC013404.1, DST, SLC35A4, TGFBR2, MED14, RPL12P33, ZNF354C, WDR5B, ZNF181, MTR, LIAT1, FREM2, RBM15B,
C10orf88, WDR46, TAS2R20, UBE2R2, LAMB1, KCTD15, OTUD4, RPL7P23, ORC2, RP11-218F4.2, LAYN, DHRS4L1, ALDH1L2, AC009022.1, CDK8, RFX5, NCSTN, HOXA6, TIGD2, BLOC1S5-TXNDC5, RNF8, AC004692.5, SFPQ, COL4A1, OTX2

Transcription factor: ZFP62 (ZFP62 zinc finger protein)
